Relations of Homo sapiens POU2F1 in curated interaction databases, through Pathway Commons

POU2F1 interacts with ACY1 (BioGRID) [PMID 35831314]; ALOXE3 (BioGRID) [PMID 33961781]; APP (BioGRID) [PMID 21832049]; AR (BioGRID/HPRD) [PMID 10480874, 11096094]; ARHGAP24 (BioGRID) [PMID 36168627]; ARPC3 (IntAct/BioGRID) [PMID 32296183]; ARRB1 (IntAct/BioGRID) [PMID 32296183]; ARRB2 (BioGRID) [PMID 33961781]; ATF2 (BioGRID) [PMID 27465491]; ATP5F1B (BioGRID) [PMID 27465491]; BAG1 (BioGRID) [PMID 33961781]; BAG2 (BioGRID) [PMID 33961781]; BANF1 (BioGRID) [PMID 27465491, 35271311]; BARD1 (HPRD) [PMID 11777930]; BMI1 (IntAct) [PMID 34316702]; BRCA1 (BIND/BioGRID/HPRD) [PMID 11777930, 18000219, 20215511, 27465491]; BRD7 (BioGRID) [PMID 20215511]; CDK11B (BioGRID) [PMID 21897860]; CEBPE (IntAct/BioGRID) [PMID 20211142]; CLIC3 (BIND) [PMID 12520008]; CMTM8 (BioGRID) [PMID 33961781]; CREB1 (BioGRID) [PMID 12391146]; CREM (IntAct/BioGRID) [PMID 32296183]; DARS2 (BioGRID) [PMID 35831314]; DDA1 (BioGRID) [PMID 37689310].
POU2F1 interacts with EAF2 (BioGRID) [PMID 27465491]; ECHDC1 (BioGRID) [PMID 35831314]; EEF1A1 (BioGRID) [PMID 27465491]; EEF1A2 (BioGRID) [PMID 27465491]; ELF2 (IntAct/BioGRID) [PMID 35140242]; ELK3 (IntAct/BioGRID) [PMID 35140242]; EPCAM (BioGRID) [PMID 27465491]; ESR1 (BioGRID/HPRD) [PMID 10480874]; FBXO25 (BioGRID) [PMID 32335130]; FDXR (BioGRID/HPRD) [PMID 11096094, 27465491]; FEV (IntAct/BioGRID) [PMID 35140242]; FGB (IntAct/BioGRID) [PMID 28514442, 33961781]; FGF4 (HPRD) [PMID 12923055]; FOS (HPRD) [PMID 14522952]; FOXC1 (IntAct/BioGRID) [PMID 25609649]; FOXC2 (IntAct/BioGRID) [PMID 25609649]; FOXL1 (IntAct/BioGRID) [PMID 35140242]; FOXS1 (IntAct/BioGRID) [PMID 25609649]; GAPDH (BioGRID) [PMID 12887926]; GPC5 (BioGRID) [PMID 27465491]; H2AC4 (BioGRID) [PMID 27465491]; H2AC8 (BioGRID) [PMID 27465491]; H3-3A (BioGRID) [PMID 36089195]; H3-3B (BioGRID) [PMID 36089195]; H3C1 (BioGRID) [PMID 36089195].
POU2F1 interacts with H3C10 (BioGRID) [PMID 36089195]; H3C11 (BioGRID) [PMID 36089195]; H3C12 (BioGRID) [PMID 36089195]; H3C2 (BioGRID) [PMID 36089195]; H3C3 (BioGRID) [PMID 36089195]; H3C4 (BioGRID) [PMID 36089195]; H3C6 (BioGRID) [PMID 36089195]; H3C7 (BioGRID) [PMID 36089195]; H3C8 (BioGRID) [PMID 36089195]; HCFC1 (IntAct/BioGRID) [PMID 8454622, 9889203, 10629049]; HDAC1 (BioGRID) [PMID 19617623]; HIVEP1 (BioGRID) [PMID 32296183]; HMGA1 (BioGRID) [PMID 9823775]; HMGB2 (HPRD) [PMID 7720710]; HNF1A (HPRD) [PMID 10779377]; HNRNPH1 (BioGRID) [PMID 26760575, 27465491]; HNRNPK (BioGRID) [PMID 27465491]; HNRNPU (BioGRID) [PMID 27465491]; HOXB13 (IntAct/BioGRID) [PMID 20211142]; HOXC4 (BioGRID) [PMID 12672812]; HOXC9 (IntAct/BioGRID) [PMID 20211142]; HSD17B10 (BioGRID) [PMID 27465491]; HSP90AA1 (BioGRID) [PMID 27465491]; HSPA2 (BioGRID) [PMID 33961781]; HSPA4 (BioGRID) [PMID 27465491].
POU2F1 interacts with HSPA5 (BioGRID) [PMID 27465491]; HSPA8 (BioGRID) [PMID 22939629, 33961781]; IPO5 (BioGRID) [PMID 35271311]; IRF9 (IntAct/BioGRID) [PMID 20211142]; JUN (HPRD) [PMID 14522952]; KCTD17 (BioGRID) [PMID 27465491]; KLF16 (IntAct/BioGRID) [PMID 35140242]; KLF8 (IntAct/BioGRID) [PMID 35140242]; KRT8 (BioGRID) [PMID 27465491]; LIFR (HPRD) [PMID 10383413]; LMNB1 (BioGRID) [PMID 21897860, 23580612]; MAGEA10 (IntAct/BioGRID) [PMID 26186194, 28514442, 33961781]; MAP4K5 (BioGRID) [PMID 35831314]; MAX (BIND) [PMID 12808131]; MLLT10 (IntAct/BioGRID) [PMID 32296183]; MNAT1 (BioGRID/HPRD) [PMID 9368058]; MSX1 (HPRD) [PMID 16002402]; MYC (BIND) [PMID 12808131]; NCOR2 (BioGRID/HPRD) [PMID 11134019, 19617623, 27465491]; NFIC (IntAct/BioGRID) [PMID 35140242]; NFIX (IntAct/BioGRID) [PMID 35140242]; NFKB1 (BioGRID) [PMID 35831314]; NFYA (BIND/IntAct/BioGRID/HPRD) [PMID 11777930, 32296183]; NPAT (BioGRID/HPRD) [PMID 12887926]; NPM1 (BioGRID) [PMID 10480874].
POU2F1 interacts with NR2F1 (BioGRID) [PMID 8622679]; NR3C1 (BioGRID/HPRD) [PMID 9584182, 10480874, 10490647, 11997177, 14522952]; NT5C2 (BioGRID) [PMID 27465491]; PARP1 (BioGRID/HPRD) [PMID 9537509]; PASK (BioGRID) [PMID 35271311]; PAX2 (IntAct/BioGRID) [PMID 35140242]; PAX6 (IntAct/BioGRID) [PMID 35140242]; PAX7 (IntAct/BioGRID) [PMID 35140242]; PBX1 (BIND/BioGRID) [PMID 12520008, 15138251]; PGAM5 (BioGRID) [PMID 27465491]; PGR (BioGRID/HPRD) [PMID 10480874]; PKM (BioGRID) [PMID 27465491]; PKNOX1 (BIND/BioGRID) [PMID 12520008, 15138251]; PLK3 (IntAct/BioGRID) [PMID 25416956]; PLPBP (BioGRID) [PMID 35831314]; PML (BioGRID) [PMID 10480874]; POGZ (IntAct/BioGRID) [PMID 25416956]; POU2AF1 (IntAct/BioGRID/HPRD) [PMID 9418884, 10541551, 11380252, 12727885, 20211142]; POU6F2 (IntAct/BioGRID) [PMID 32296183]; PPIA (BioGRID) [PMID 27465491]; PPIP5K2 (IntAct/BioGRID) [PMID 32296183]; PRKACA (BioGRID) [PMID 1684878]; PRKDC (BioGRID) [PMID 14612514, 17213819]; PRMT5 (BioGRID) [PMID 27465491]; PRR13 (BioGRID) [PMID 27465491].
POU2F1 interacts with PRR20A (BioGRID) [PMID 28514442, 32296183, 33961781]; PRR20B (BioGRID) [PMID 28514442, 32296183, 33961781]; PRR20C (BioGRID) [PMID 28514442, 32296183, 33961781]; PRR20D (IntAct/BioGRID) [PMID 28514442, 32296183, 33961781]; PRR20E (IntAct/BioGRID) [PMID 28514442, 32296183, 33961781]; RARA (BioGRID/HPRD) [PMID 10480874]; RELA (BioGRID/HPRD) [PMID 12019209, 35831314]; RPL22L1 (BioGRID) [PMID 27465491]; RPL31 (BioGRID) [PMID 27465491]; RPL37A (BioGRID) [PMID 27465491]; RPS14 (BioGRID) [PMID 27465491]; RPS19 (BioGRID) [PMID 27465491]; RPS24 (BioGRID) [PMID 27465491]; RPS4X (BioGRID) [PMID 27465491]; RXRA (BioGRID/HPRD) [PMID 10383413, 10480874, 35831314]; S100A2 (BioGRID) [PMID 33961781]; SCYL2 (BioGRID) [PMID 27465491]; SNAPC4 (BioGRID/HPRD) [PMID 9418884, 11856838]; SNIP1 (IntAct/BioGRID) [PMID 32296183]; SNX24 (IntAct/BioGRID) [PMID 32296183]; SOX15 (IntAct/BioGRID) [PMID 35140242]; SOX17 (IntAct/BioGRID) [PMID 35140242]; SOX2 (BIND/IntAct/BioGRID/HPRD) [PMID 12923055, 14559893, 28794006, 35140242]; SOX5 (IntAct/BioGRID) [PMID 35140242]; SOX6 (IntAct/BioGRID) [PMID 35140242].
POU2F1 interacts with SP1 (IntAct/BioGRID/HPRD) [PMID 8668525, 10976766, 19070619]; SP4 (IntAct/BioGRID) [PMID 25416956, 32296183]; SP7 (IntAct/BioGRID) [PMID 35140242]; SPTBN1 (BioGRID) [PMID 22939629]; STAT3 (BioGRID) [PMID 27465491, 35831314]; STAT5A (HPRD) [PMID 14645506]; STAT5B (BioGRID/HPRD) [PMID 14645506, 16025120]; STIP1 (BioGRID) [PMID 12887926]; STOX1 (IntAct/BioGRID) [PMID 32296183]; TAF1 (BIND) [PMID 12808131]; TBP (DIP/BioGRID/HPRD) [PMID 8202368]; TEAD1 (IntAct) [PMID 8423815]; TEAD2 (IntAct/BioGRID) [PMID 25609649]; TGM1 (BioGRID) [PMID 33961781]; THRA (BioGRID/HPRD) [PMID 10480874]; TIPARP (BioGRID) [PMID 35439318]; TLE4 (HPRD) [PMID 16002402]; TLE5 (HPRD) [PMID 16002402]; TLK2 (IntAct) [PMID 33323470]; TLX2 (IntAct/BioGRID) [PMID 20211142]; TLX3 (IntAct/BioGRID) [PMID 35140242]; TNF (BioGRID) [PMID 12019209, 27465491]; TRIM21 (BioGRID) [PMID 27465491]; TRIM25 (BioGRID) [PMID 29117863]; TUBA1B (BioGRID) [PMID 27465491].
POU2F1 interacts with TXNRD1 (BioGRID) [PMID 10383413]; UBE2I (BioGRID) [PMID 32296183]; VDR (BioGRID) [PMID 10383413]; VIRMA (BioGRID) [PMID 29507755]; XRCC5 (BioGRID) [PMID 11279128, 12393188, 12672812, 27465491]; XRCC6 (BioGRID/HPRD) [PMID 11279128, 12672812, 17213819, 27465491]; ZC3H10 (IntAct/BioGRID) [PMID 32296183]; ZFHX3 (IntAct/BioGRID) [PMID 32296183]; ZMYM6 (IntAct/BioGRID) [PMID 32296183]; ZNF330 (BioGRID) [PMID 34079125]; ZRANB1 (BioGRID) [PMID 35944360].
POU2F1 is in a complex with NFKB1 (CORUM) [PMID 14707079]; POU2AF1 (CORUM) [PMID 12727885, 16103132]; POU2F2 (CORUM) [PMID 14707079]; RELA (CORUM) [PMID 14707079]; SOX2 (CORUM) [PMID 12923055]; TLE1 (CORUM) [PMID 16103132]; YY1 (CORUM) [PMID 14707079].